# regulation of type I interferon production

Organism: Mus musculus
Source: Gene Ontology annotations
Aspect: biological process
Evidence codes: IEA electronic annotation; IGI genetic interaction; IMP mutant phenotype; ISO sequence orthology; ISS sequence or structural similarity

Any process that modulates the frequency, rate, or extent of interferon type I production. Type I interferons include the interferon-alpha, beta, delta, episilon, zeta, kappa, tau, and omega gene families.

Genes annotated directly (9):
- Cgas (cyclic GMP-AMP synthase): acts upstream of or within, IGI with Trex1 PMID:26371324
- Irf8 (interferon regulatory factor 8): involved in, IMP PMID:12461077
- Pbld1 (phenazine biosynthesis-like protein domain containing 1): involved in, ISO
- Pbld2 (phenazine biosynthesis-like protein domain containing 2): involved in, ISO
- Pola1 (polymerase (DNA directed), alpha 1): involved in, ISS; ISO
- Rnf26 (ring finger protein 26): involved in, ISS; ISO
- Rnf26rt (ring finger protein 26, retrotransposed): involved in, ISO
- Tbk1 (TANK-binding kinase 1): involved in, ISS; IEA; ISO
- Trex1 (three prime repair exonuclease 1): acts upstream of or within, IMP PMID:20871604; IMP PMID:24154727; IGI with Cgas PMID:26371324

Genes annotated directly: involved in, IEA (4):
Irf1 Irf2 Traf3 Trim56

Further genes annotated to more specific terms (137):
- Gpatch3 (G patch domain containing 3)
- Ptpn11 (protein tyrosine phosphatase, non-receptor type 11)
- Peli3 (pellino 3)
- Cactin (cactin, spliceosome C complex subunit)
- Tlr9 (toll-like receptor 9)
- Irak1 (interleukin-1 receptor-associated kinase 1)
- Xaf1 (XIAP associated factor 1)
- Dhx35 (DEAH-box helicase 35)
- Flt3 (FMS-like tyrosine kinase 3)
- Oas1a (2'-5' oligoadenylate synthetase 1A)
- Rel (Rel proto-oncogene, NFKB subunit)
- Polr3g (polymerase (RNA) III (DNA directed) polypeptide G)
- Nlrc3 (NLR family, CARD domain containing 3)
- Rnf125 (ring finger protein 125)
- Ddx41 (DEAD box helicase 41)
- Oas1e (2'-5' oligoadenylate synthetase 1E)
- Qki (quaking, KH domain containing RNA binding)
- Mphosph8 (M-phase phosphoprotein 8)
- Pqbp1 (polyglutamine binding protein 1)
- Gapdhrt2 (glyceraldehyde-3-phosphate dehydrogenase, retrotransposed 2)
- Gbp7 (guanylate binding protein 7)
- Stat1 (signal transducer and activator of transcription 1)
- Trim28 (tripartite motif-containing 28)
- Irf3 (interferon regulatory factor 3)
- Tradd (TNFRSF1A-associated via death domain)
- Ddx56 (DEAD box helicase 56)
- Hsp90aa1 (heat shock protein 90, alpha (cytosolic), class A member 1)
- Atg12 (autophagy related 12)
- Trim38 (tripartite motif-containing 38)
- Ifih1 (interferon induced with helicase C domain 1)
- Ticam2 (TIR domain containing adaptor molecule 2)
- Ctps1 (cytidine 5'-triphosphate synthase 1)
- Ppm1b (protein phosphatase 1B, magnesium dependent, beta isoform)
- Hmgb1 (high mobility group box 1)
- Atg5 (autophagy related 5)
- Trim65 (tripartite motif-containing 65)
- Relb (Relb proto-oncogene, NFKB subunit)
- Tlr3 (toll-like receptor 3)
- Irf5 (interferon regulatory factor 5)
- Rnf216 (ring finger protein 216)
- Zcchc3 (zinc finger, CCHC domain containing 3)
- Chuk (conserved helix-loop-helix ubiquitous kinase)
- Rbx1 (ring-box 1)
- Irgm2 (immunity-related GTPase family M member 2)
- Tasor2 (transcription activation suppressor family member 2)
- Oas3 (2'-5' oligoadenylate synthetase 3)
- Gbp4 (guanylate binding protein 4)
- Kpna2 (karyopherin subunit alpha 2)
- Zc3hav1 (zinc finger CCCH type, antiviral 1)
- Tab1 (TGF-beta activated kinase 1/MAP3K7 binding protein 1)
- Nmbr (neuromedin B receptor)
- Plcg2 (phospholipase C, gamma 2)
- Tomm70a (translocase of outer mitochondrial membrane 70A)
- Riok3 (RIO kinase 3)
- Isg15 (ISG15 ubiquitin-like modifier)
- Btk (Bruton agammaglobulinemia tyrosine kinase)
- Uap1 (UDP-N-acetylglucosamine pyrophosphorylase 1)
- Dhx9 (DExH-box helicase 9)
- Oas1d (2'-5' oligoadenylate synthetase 1D)
- Sirpa (signal-regulatory protein alpha)
- Tlr7 (toll-like receptor 7)
- Syk (spleen tyrosine kinase)
- Ift54 (intraflagellar transport 54)
- Mmp12 (matrix metallopeptidase 12)
- Clec12a (C-type lectin domain family 12, member a)
- Trim15 (tripartite motif-containing 15)
- Hspd1 (heat shock protein 1 (chaperonin))
- Cul3 (cullin 3)
- Gsk3b (glycogen synthase kinase 3 beta)
- Irf7 (interferon regulatory factor 7)
- Nlrx1 (NLR family member X1)
- Kat8 (K(lysine) acetyltransferase 8)
- Polr3f (polymerase (RNA) III (DNA directed) polypeptide F)
- Rab2b (RAB2B, member RAS oncogene family)
- Klhl22 (kelch-like 22)
- Rigi (RNA sensor RIG-I)
- Traip (TRAF-interacting protein)
- Arrdc4 (arrestin domain containing 4)
- Dhx33 (DEAH-box helicase 33)
- Yy1 (YY1 transcription factor)
- Tyrobp (TYRO protein tyrosine kinase binding protein)
- Ptprs (protein tyrosine phosphatase receptor type S)
- Oas1c (2'-5' oligoadenylate synthetase 1C)
- Ilrun (inflammation and lipid regulator with UBA-like and NBR1-like domains)
- Cd14 (CD14 antigen)
- Ddx3x (DEAD box helicase 3, X-linked)
- Map3k7 (mitogen-activated protein kinase kinase kinase 7)
- Steep1 (STING1 ER exit protein 1)
- Rnf135 (ring finger protein 135)
- Banf1 (BAF nuclear assembly factor 1)
- Ptpn22 (protein tyrosine phosphatase, non-receptor type 22 (lymphoid))
- Tlr2 (toll-like receptor 2)
- Tirap (toll-interleukin 1 receptor (TIR) domain-containing adaptor protein)
- Tlr8 (toll-like receptor 8)
- Usp22 (ubiquitin specific peptidase 22)
- Hmgb2 (high mobility group box 2)
- Igtp (interferon gamma induced GTPase)
- Traf6 (TNF receptor-associated factor 6)
- Crebbp (CREB binding protein)
- Gapdhrt (glyceraldehyde-3-phosphate dehydrogenase, retrotransposed)
- Setd2 (SET domain containing 2)
- Dhx36 (DEAH-box helicase 36)
- Zbtb20 (zinc finger and BTB domain containing 20)
- Oas1h (2'-5' oligoadenylate synthetase 1H)
- Garin5a (golgi associated RAB2 interactor 5A)
- Morc3 (microrchidia 3)
- Polr3c (polymerase (RNA) III (DNA directed) polypeptide C)
- Tank (TRAF family member-associated Nf-kappa B activator)
- Traf3ip3 (TRAF3 interacting protein 3)
- Oas1f (2'-5' oligoadenylate synthetase 1F)
- Pycard (PYD and CARD domain containing)
- Oas2 (2'-5' oligoadenylate synthetase 2)
- Trim27 (tripartite motif-containing 27)
- Atg9a (autophagy related 9A)
- Mavs (mitochondrial antiviral signaling protein)
- Tlr4 (toll-like receptor 4)
- Ticam1 (TIR domain containing adaptor molecule 1)
- Ifnar1 (interferon (alpha and beta) receptor 1)
- Acod1 (aconitate decarboxylase 1)
- Nploc4 (NPL4 homolog, ubiquitin recognition factor)
- Sting1 (stimulator of interferon response cGAMP interactor 1)
- Xiap (X-linked inhibitor of apoptosis)
- Pphln1 (periphilin 1)
- Polr3d (polymerase (RNA) III (DNA directed) polypeptide D)
- Irgm1 (immunity-related GTPase family M member 1)
- Nmi (N-myc (and STAT) interactor)
- Havcr2 (hepatitis A virus cellular receptor 2)
- Gapdh (glyceraldehyde-3-phosphate dehydrogenase)
- Siglec1 (sialic acid binding Ig-like lectin 1, sialoadhesin)
- Dhx58 (DExH-box helicase 58)
- Nmb (neuromedin B)
- Myd88 (myeloid differentiation primary response gene 88)
- Ikbke (inhibitor of kappaB kinase epsilon)
- Ufd1 (ubiquitin recognition factor in ER-associated degradation 1)
- Polr3a (polymerase (RNA) III (DNA directed) polypeptide A)
- G3bp1 (G3BP stress granule assembly factor 1)
- Polr3b (polymerase (RNA) III (DNA directed) polypeptide B)

Identifier: GO:0032479
Synonyms: regulation of type I IFN production
Parent terms: is a regulation of cytokine production
Regulates: regulates type I interferon production
Child terms with annotated genes: negative regulation of type I interferon production (49); positive regulation of type I interferon production (104); regulation of interferon-alpha production (33); regulation of interferon-beta production (72)
